GO0006687 glycosphingolipid metabolic process
Mus musculus, miEAA, miRWalk GO mature

microRNAs (7):
mmu-miR-222-3p, mmu-miR-221-3p, mmu-miR-9-5p, mmu-miR-494-3p, mmu-let-7b-5p, mmu-miR-149-5p, mmu-miR-17-5p
